microRNA set: APBA1
Species: Homo sapiens
Database: miEAA, NPInter mature

microRNAs (12):
- hsa-miR-892b
- hsa-miR-377-3p
- hsa-miR-612
- hsa-miR-3125
- hsa-miR-1291
- hsa-miR-24-2-5p
- hsa-miR-3176
- hsa-miR-493-3p
- hsa-miR-374b-3p
- hsa-miR-374a-3p
- hsa-miR-708-3p
- hsa-miR-149-3p
